Curated Gene Ontology annotations of one organism
Evidence codes: ISS sequence or structural similarity

lovastatin nonaketide synthase activity (molecular function, GO:0050637)
- mokA (Lovastatin nonaketide synthase mokA): enables, ISS

endoplasmic reticulum membrane (cellular component, GO:0005789)
- mokC (Dihydromonacolin L monooxygenase mokC): located in, ISS
- mokG (3-hydroxy-3-methylglutaryl coenzyme A reductase mokG): located in, ISS

nucleus (cellular component, GO:0005634)
- laeA (Secondary metabolism regulator laeA): located in, ISS

Organism: Monascus pilosus
